# aldehyde-lyase activity

Organism: Nakaseomyces glabratus CBS 138
Source: Gene Ontology annotations
Aspect: molecular function
Evidence codes: IEA electronic annotation

Catalysis of the cleavage of a C-C bond in a molecule containing a hydroxyl group and a carbonyl group to form two smaller molecules, each being an aldehyde or a ketone.

Genes annotated directly (1):
- FBA1 (fructose-bisphosphate aldolase FBA1): enables, IEA

Further genes annotated to more specific terms (1):
- CAGL0F00253g

Identifier: GO:0016832
Parent terms: is a carbon-carbon lyase activity
Child terms with annotated genes: fructose-bisphosphate aldolase activity (1); indole-3-glycerol-phosphate lyase activity (1)
